# Anthranilamide-pyrazolo[1,5-a]pyrimidine

Organism: Homo sapiens
Source: miEAA, SM2miR mature

microRNAs (7):
hsa-miR-107, hsa-miR-200b-3p, hsa-miR-34a-5p, hsa-miR-34b-3p, hsa-miR-34c-5p, hsa-miR-542-5p, hsa-miR-605-5p
